# 4-nitrophenol 2-monooxygenase activity

Organism: Canis lupus familiaris
Source: Gene Ontology annotations
Aspect: molecular function
Evidence codes: IEA electronic annotation

Catalysis of the reaction: 4-nitrophenol + H+ + NADH + O2 = 4-nitrocatechol + H2O + NAD+.

Genes annotated directly (1):
- CYP2E1 (cytochrome P450 family 2 subfamily E member 1): enables, IEA

Identifier: GO:0018601
Parent terms: is a oxidoreductase activity, acting on paired donors, with incorporation or reduction of molecular oxygen, NAD(P)H as one donor, and incorporation of one atom of oxygen
